MP_OPTIC_NERVE_DEGENERATION
Mus musculus, MSigDB 2026.2.Mm, Mammalian Phenotype Ontology

an active retrogressive pathologic deterioration of the optic nerve due to processes such as aberrant damage repair from injury, impaired blood flow or aging

Exact source: MP:0006219

Members (12):
- Ank2 (ankyrin 2, brain)
- Atp8a2 (ATPase, aminophospholipid transporter-like, class I, type 8A, member 2)
- Clcn7 (chloride channel, voltage-sensitive 7)
- Nr1h2 (nuclear receptor subfamily 1, group H, member 2)
- Nr2e1 (nuclear receptor subfamily 2, group E, member 1)
- Rab18 (RAB18, member RAS oncogene family)
- Sh3pxd2b (SH3 and PX domains 2B)
- Slc1a1 (solute carrier family 1 (neuronal/epithelial high affinity glutamate transporter, system Xag), member 1)
- Slc1a3 (solute carrier family 1 (glial high affinity glutamate transporter), member 3)
- Sptssb (serine palmitoyltransferase, small subunit B)
- Tdrd7 (tudor domain containing 7)
- Trp53 (transformation related protein 53)
